Organism: Homo sapiens
Source: Enrichr library Jensen DISEASES
Set type: genes associated with a disease
Resource: http://diseases.jensenlab.org/

Genes (15):
PLG, ZC3HAV1, ZFP62, TLR4, HEMK1, CD40LG, LRSAM1, PI3, C4B, SUMF2, TLR2, PIK3C2A, MCAT, SLC12A1, RPLP2

Set: Leptospirosis
